Organism: Danio rerio
Source: FishEnrichr library WikiPathways 2018
Set type: genes taking part in a curated pathway

Genes (32):
pik3cd, zgc:153713, LOC100148041, rps6kb1a, iqgap2, gna13a, limk1a, rhoab, arhgdig, waslb, mapk10, pik3ca, rtkna, rhpn2, cdc42l2, iqgap1, map3k4, rac1b, rock2a, pfn1, mybphb, pip4k2ab, cyfip1, calm1b, wasa,
pik3cb, myl1, pik3r2, cfl2, sh3rf1, pkn1b, rock1

Set: G13 Signaling Pathway WP1381
